# hematopoietic progenitor cell differentiation

Organism: Mus musculus
Source: Gene Ontology annotations
Aspect: biological process
Evidence codes: IBA biological aspect of ancestor; IDA direct assay; IEA electronic annotation; IGI genetic interaction; IMP mutant phenotype; ISO sequence orthology; ISS sequence or structural similarity

The process in which precursor cell type acquires the specialized features of a hematopoietic progenitor cell, a class of cell types including myeloid progenitor cells and lymphoid progenitor cells.

Genes annotated directly (101):
- Plek (pleckstrin): involved in, IEA
- Kcp (kielin/chordin-like protein): acts upstream of or within, IGI with Samd9l PMID:24029230
- Ptprz1 (protein tyrosine phosphatase receptor type Z, polypeptide 1): acts upstream of or within, IMP PMID:24029230
- Pygo1 (pygopus 1): acts upstream of or within, IMP PMID:24029230
- Dact2 (dishevelled-binding antagonist of beta-catenin 2): acts upstream of or within, IGI with Samd9l PMID:24029230
- Rbmy (RNA binding motif protein, Y chromosome): acts upstream of or within, IMP PMID:24029230
- Popdc1 (popeye domain cAMP effector 1): acts upstream of or within, IGI with Samd9l PMID:24029230
- Vmn1r13 (vomeronasal 1 receptor 13): acts upstream of or within, IMP PMID:24029230
- Zfp784 (zinc finger protein 784): acts upstream of or within, IMP PMID:24029230
- Cdk6 (cyclin dependent kinase 6): acts upstream of or within, IMP PMID:21508411
- Serpinb9f (serine (or cysteine) peptidase inhibitor, clade B, member 9f): acts upstream of or within, IMP PMID:24029230
- Psen1 (presenilin 1): acts upstream of or within, IGI with Psen2 PMID:15122901 | involved in, IEA
- Slc8a3 (solute carrier family 8 (sodium/calcium exchanger), member 3): acts upstream of or within, IMP PMID:24029230
- Acp6 (acid phosphatase 6, lysophosphatidic): acts upstream of or within, IGI with Samd9l PMID:24029230
- Herc6 (hect domain and RLD 6): acts upstream of or within, IGI with Samd9l PMID:24029230
- Tcaf2 (TRPM8 channel-associated factor 2): acts upstream of or within, IGI with Samd9l PMID:24029230
- Arl11 (ADP-ribosylation factor-like 11): acts upstream of or within, IMP PMID:24029230
- Ston2 (stonin 2): acts upstream of or within, IMP PMID:24029230
- Sbds (SBDS ribosome maturation factor): involved in, ISS; IEA; ISO
- Ptpn6 (protein tyrosine phosphatase, non-receptor type 6): acts upstream of or within, IMP PMID:24029230
- Prrc2c (proline-rich coiled-coil 2C): acts upstream of or within, IGI with Samd9l PMID:24029230
- Kit (Kit proto-oncogene receptor tyrosine kinase): involved in, IBA
- Bmp4 (bone morphogenetic protein 4): acts upstream of or within, IDA PMID:7799920 | involved in, ISS; IEA; ISO
- Zswim9 (zinc finger SWIM-type containing 9): acts upstream of or within, IGI with Samd9l PMID:24029230
- Rrs1 (ribosome biogenesis regulator 1): acts upstream of or within, IMP PMID:24029230
- Zbtb24 (zinc finger and BTB domain containing 24): acts upstream of or within, IMP PMID:24029230
- Hoxb3 (homeobox B3): acts upstream of or within, IMP PMID:24029230
- Gpatch4 (G patch domain containing 4): acts upstream of or within, IGI with Samd9l PMID:24029230
- Agpat5 (1-acylglycerol-3-phosphate O-acyltransferase 5): acts upstream of or within, IGI with Samd9l PMID:24029230
- Slc7a6os (solute carrier family 7, member 6 opposite strand): acts upstream of or within, IMP PMID:24029230
- Mixl1 (Mix paired-like homeobox): involved in, IDA PMID:19711456; IEA
- Tmem143 (transmembrane protein 143): acts upstream of or within, IMP PMID:24029230
- Ssbp3 (single-stranded DNA binding protein 3): acts upstream of or within, IMP PMID:24029230
- Lyn (Lyn proto-oncogene, Src family tyrosine kinase): involved in, ISO
- 4930474N05Rik (RIKEN cDNA 4930474N05 gene): acts upstream of or within, IGI with Samd9l PMID:24029230
- Zfat (zinc finger and AT hook domain containing): acts upstream of or within, IMP (occurs in blood island) PMID:20660741
- Serpinb12 (serine (or cysteine) peptidase inhibitor, clade B (ovalbumin), member 12): acts upstream of or within, IMP PMID:24029230
- Anln (anillin, actin binding protein): acts upstream of or within, IGI with Samd9l PMID:24029230
- Mmp21 (matrix metallopeptidase 21): acts upstream of or within, IGI with Samd9l PMID:24029230
- Sipa1l3 (signal-induced proliferation-associated 1 like 3): acts upstream of or within, IMP PMID:24029230
- Heatr9 (HEAT repeat containing 9): acts upstream of or within, IGI with Samd9l PMID:24029230
- Lipa (lipase A, lysosomal acid type): acts upstream of or within, IMP PMID:20348241
- Abca15 (ATP-binding cassette, sub-family A member 15): acts upstream of or within, IMP PMID:24029230
- Tmem91 (transmembrane protein 91): acts upstream of or within, IMP PMID:24029230
- Sirpa (signal-regulatory protein alpha): acts upstream of or within, IMP PMID:24029230
- Dnai4 (dynein axonemal intermediate chain 4): acts upstream of or within, IMP PMID:24029230
- Kcnab2 (potassium voltage-gated channel, shaker-related subfamily, beta member 2): acts upstream of or within, IGI with Samd9l PMID:24029230
- Armc6 (armadillo repeat containing 6): acts upstream of or within, IGI with Samd9l PMID:24029230 | involved in, IBA
- Rest (RE1-silencing transcription factor): acts upstream of or within, IMP PMID:24029230
- Pdgfra (platelet derived growth factor receptor, alpha polypeptide): acts upstream of or within, IMP PMID:24029230
- Wdr7 (WD repeat domain 7): acts upstream of or within, IMP PMID:24029230
- Cited2 (Cbp/p300-interacting transactivator, with Glu/Asp-rich carboxy-terminal domain, 2): acts upstream of or within, IMP (occurs in liver) PMID:17644732
- Zfp980 (zinc finger protein 980): acts upstream of or within, IMP PMID:24029230
- Krt75 (keratin 75): acts upstream of or within, IMP PMID:24029230
- Sin3a (SIN3 transcription regulator family member A): acts upstream of or within, IMP PMID:24029230
- Vmn1r214 (vomeronasal 1 receptor 214): acts upstream of or within, IMP PMID:24029230
- Srsf4 (serine and arginine-rich splicing factor 4): acts upstream of or within, IMP PMID:24029230
- Col24a1 (collagen, type XXIV, alpha 1): acts upstream of or within, IMP PMID:24029230
- Mrgprx1 (MAS-related GPR, member X1): acts upstream of or within, IGI with Samd9l PMID:24029230
- Cyp2c66 (cytochrome P450, family 2, subfamily c, polypeptide 66): acts upstream of or within, IGI with Samd9l PMID:24029230
- Siglecg (sialic acid binding Ig-like lectin G): acts upstream of or within, IMP PMID:24029230
- Bloc1s2 (biogenesis of lysosomal organelles complex-1, subunit 2): involved in, IMP PMID:27719760
- Dock7 (dedicator of cytokinesis 7): acts upstream of or within, IGI with Samd9l PMID:24029230
- Tgfb1 (transforming growth factor, beta 1): involved in, ISS; IEA; ISO
- Tnfrsf13b (tumor necrosis factor receptor superfamily, member 13b): acts upstream of or within, IMP PMID:24029230 | involved in, IBA
- Arhgef7 (Rho guanine nucleotide exchange factor): acts upstream of or within, IGI with Samd9l PMID:24029230
- Wdr38 (WD repeat domain 38): acts upstream of or within, IMP PMID:24029230
- Vmn2r74 (vomeronasal 2, receptor 74): acts upstream of or within, IMP PMID:24029230
- Esco2 (establishment of sister chromatid cohesion N-acetyltransferase 2): acts upstream of or within, IGI with Samd9l PMID:24029230
- Eml1 (echinoderm microtubule associated protein like 1): acts upstream of or within, IGI with Samd9l PMID:24029230
- Hrnr (hornerin): acts upstream of or within, IMP PMID:24029230
- Cebpd (CCAAT/enhancer binding protein delta): acts upstream of or within, IGI with Samd9l PMID:24029230
- Dock1 (dedicator of cytokinesis 1): acts upstream of or within, IGI with Samd9l PMID:24029230
- 3830403N18Rik (RIKEN cDNA 3830403N18 gene): acts upstream of or within, IGI with Samd9l PMID:24029230
- Ext1 (exostosin glycosyltransferase 1): acts upstream of or within, IMP PMID:25202142
- Psen2 (presenilin 2): acts upstream of or within, IGI with Psen1 PMID:15122901 | involved in, IEA
- Rlig1 (RNA 5'-phosphate and 3'-OH ligase 1): acts upstream of or within, IGI with Samd9l PMID:24029230
- Pld4 (phospholipase D family member 4): acts upstream of or within, IMP PMID:24029230
- Ptprq (protein tyrosine phosphatase receptor type Q): acts upstream of or within, IMP PMID:24029230
- Ppp4r2 (protein phosphatase 4, regulatory subunit 2): acts upstream of or within, IMP PMID:24029230
- Thsd1 (thrombospondin, type I, domain 1): acts upstream of or within, IGI with Itga2b PMID:16455951
- Muc4 (mucin 4): acts upstream of or within, IMP PMID:24029230
- Krtap5-5 (keratin associated protein 5-5): acts upstream of or within, IMP PMID:24029230
- Atf2 (activating transcription factor 2): involved in, IGI with Atf7 PMID:17699753
- Rbm47 (RNA binding motif protein 47): acts upstream of or within, IMP PMID:24029230
- Adar (adenosine deaminase, RNA-specific): acts upstream of or within, IMP PMID:19805087
- Ap3b1 (adaptor-related protein complex 3, beta 1 subunit): acts upstream of or within, IMP PMID:23748140
- Ciao3 (cytosolic iron-sulfur assembly component 3): acts upstream of or within, IMP PMID:24029230
- Tifab (TRAF-interacting protein with forkhead-associated domain, family member B): acts upstream of or within, IMP PMID:26458771
- Dhtkd1 (dehydrogenase E1 and transketolase domain containing 1): acts upstream of or within, IGI with Samd9l PMID:24029230
- Eef2 (eukaryotic translation elongation factor 2): acts upstream of or within, IMP PMID:24029230
- Tmem190 (transmembrane protein 190): acts upstream of or within, IMP PMID:24029230 | involved in, IBA
- Inhba (inhibin beta-A): acts upstream of or within, IDA PMID:7799920 | involved in, IEA; ISO
- Top2a (topoisomerase (DNA) II alpha): acts upstream of or within, IMP PMID:24029230
- Samd9l (sterile alpha motif domain containing 9-like): acts upstream of or within, IMP PMID:24029230
- Atf7 (activating transcription factor 7): involved in, IGI with Atf2 PMID:17699753
- Tent2 (terminal nucleotidyltransferase 2): acts upstream of or within, IMP PMID:24029230
- Hyal2 (hyaluronoglucosaminidase 2): acts upstream of or within, IMP PMID:18772348
- Muc19 (mucin 19): acts upstream of or within, IGI with Samd9l PMID:24029230
- Apobec3 (apolipoprotein B mRNA editing enzyme, catalytic polypeptide 3): acts upstream of or within, IGI with Samd9l PMID:24029230
- Smpd3 (sphingomyelin phosphodiesterase 3, neutral): acts upstream of or within, IMP PMID:24029230

Genes annotated directly: involved in, IEA; ISO (5):
- Ptprc (protein tyrosine phosphatase receptor type C)
- Sfrp1 (secreted frizzled-related protein 1)
- Fstl3 (follistatin-like 3)
- Trp53 (transformation related protein 53)
- Fst (follistatin)

Further genes annotated to more specific terms (43):
Xrcc5, Mir542, Terc, Hoxb4, Mir99a, Runx1, Sp7, Mir155, Mlf1, Shh, Tet2, Mir193b, Srf, Mllt3, Ercc2, Fancb, Meox1, Bcl2, Sox4, Fbxo21, Hmga1, Mir125b-1, Mir130a, Mirlet7e, Jam3,
Tal1, Spi1, Lig4, Abcg2, Flt3, Prkdc, Ufl1, Braf, Mir181c, Xrcc4, Chd2, Lmbr1l, Mir126a, Gata3, Trex1, Slc37a4, Batf, Mir125b-2

Identifier: GO:0002244
Synonyms: haematopoietic progenitor cell differentiation; haemopoietic progenitor cell differentiation; hemopoietic progenitor cell differentiation
Parent terms: is a cell differentiation; part of hemopoiesis
Child terms with annotated genes: myeloid progenitor cell differentiation (8); lymphoid progenitor cell differentiation (14); hematopoietic stem cell differentiation (30)
